# SUP-B8

Organism: Homo sapiens
Source: Harmonizome dataset Sanger Dependency Map Cancer Cell Line Proteomics
Set type: cell line
Association: gene-cell line associations by differential expression of genes across cell lines
Measurement: protein expression by mass spectrometry

cell line derived from haematopoietic_and_lymphoid_tissue (Catalogue of Somatic Mutations In Cancer)

Higher abundance (100):
- GGPS1 (geranylgeranyl diphosphate synthase 1)
- RRM1 (ribonucleotide reductase catalytic subunit M1)
- MIOS (meiosis regulator for oocyte development)
- MCM2 (minichromosome maintenance complex component 2)
- INTS6 (integrator complex subunit 6)
- RFC3 (replication factor C subunit 3)
- EZR (ezrin)
- GHRH (growth hormone releasing hormone)
- WDR33 (WD repeat domain 33)
- DPYD (dihydropyrimidine dehydrogenase)
- LOC102723922
- RBBP7 (RB binding protein 7, chromatin remodeling factor)
- CHMP4A (charged multivesicular body protein 4A)
- RFC1 (replication factor C subunit 1)
- HRCT1 (histidine rich carboxyl terminus 1)
- LIG1 (DNA ligase 1)
- HDIP1 (HDAC and MIER1 interacting protein 1)
- MBD2 (methyl-CpG binding domain protein 2)
- MCM3 (minichromosome maintenance complex component 3)
- NT5DC1 (5'-nucleotidase domain containing 1)
- ELF1 (E74 like ETS transcription factor 1)
- UBTF (upstream binding transcription factor)
- GINS3 (GINS complex subunit 3)
- SMC4 (structural maintenance of chromosomes 4)
- GGA2 (golgi associated, gamma adaptin ear containing, ARF binding protein 2)
- ARHGAP17 (Rho GTPase activating protein 17)
- CAD (carbamoyl-phosphate synthetase 2, aspartate transcarbamylase, and dihydroorotase)
- SMC2 (structural maintenance of chromosomes 2)
- NFYB (nuclear transcription factor Y subunit beta)
- RPIA (ribose 5-phosphate isomerase A)
- UBR5 (ubiquitin protein ligase E3 component n-recognin 5)
- PAPSS1 (3'-phosphoadenosine 5'-phosphosulfate synthase 1)
- SRCAP (Snf2 related CREBBP activator protein)
- CPSF3 (cleavage and polyadenylation specific factor 3)
- F5 (coagulation factor V)
- RFC4 (replication factor C subunit 4)
- FGB (fibrinogen beta chain)
- RAPGEF2 (Rap guanine nucleotide exchange factor 2)
- LDAH (lipid droplet associated hydrolase)
- LOC101927523
- POU3F4 (POU class 3 homeobox 4)
- POLA2 (DNA polymerase alpha 2, accessory subunit)
- EHBP1L1 (EH domain binding protein 1 like 1)
- RMND5A (required for meiotic nuclear division 5 homolog A)
- PIKFYVE (phosphoinositide kinase, FYVE-type zinc finger containing)
- SWAP70 (switching B cell complex subunit SWAP70)
- AIP (AHR interacting HSP90 co-chaperone)
- NIBAN2 (niban apoptosis regulator 2)
- SOD1 (superoxide dismutase 1)
- EHD1 (EH domain containing 1)
- CSK (C-terminal Src kinase)
- EEFSEC (eukaryotic elongation factor, selenocysteine-tRNA specific)
- RRM2 (ribonucleotide reductase regulatory subunit M2)
- IGHV1-18 (immunoglobulin heavy variable 1-18)
- STK4 (serine/threonine kinase 4)
- DGKA (diacylglycerol kinase alpha)
- MPG (N-methylpurine DNA glycosylase)
- PRKAR2B (protein kinase cAMP-dependent type II regulatory subunit beta)
- RFC5 (replication factor C subunit 5)
- NCAPG (non-SMC condensin I complex subunit G)
- ASF1B (anti-silencing function 1B histone chaperone)
- DCK (deoxycytidine kinase)
- NCAPD2 (non-SMC condensin I complex subunit D2)
- MCM4 (minichromosome maintenance complex component 4)
- GTF2B (general transcription factor IIB)
- LYN (LYN proto-oncogene, Src family tyrosine kinase)
- KIF11 (kinesin family member 11)
- CENPM (centromere protein M)
- CORO1A (coronin 1A)
- PARP1 (poly(ADP-ribose) polymerase 1)
- PRMT7 (protein arginine methyltransferase 7)
- PLCB3 (phospholipase C beta 3)
- MKI67 (marker of proliferation Ki-67)
- DNMT1 (DNA methyltransferase 1)
- PLS1 (plastin 1)
- GART (phosphoribosylglycinamide formyltransferase, phosphoribosylglycinamide synthetase, phosphoribosylaminoimidazole synthetase)
- GRB2 (growth factor receptor bound protein 2)
- RBBP4 (RB binding protein 4, chromatin remodeling factor)
- CDK5RAP1 (CDK5RAP1 mitochondrial tRNA methylthiotransferase)
- PRPF31 (pre-mRNA processing factor 31)
- HDAC1 (histone deacetylase 1)
- PSME4 (proteasome activator subunit 4)
- MCM5 (minichromosome maintenance complex component 5)
- REL (REL proto-oncogene, NF-kB subunit)
- VTN (vitronectin)
- TERF2 (telomeric repeat binding factor 2)
- PPP1R12C (protein phosphatase 1 regulatory subunit 12C)
- PKN2 (protein kinase N2)
- TNFAIP8 (TNF alpha induced protein 8)
- CCDC97 (coiled-coil domain containing 97)
- NFATC1 (nuclear factor of activated T cells 1)
- MCM7 (minichromosome maintenance complex component 7)
- WDR37 (WD repeat domain 37)
- OSBPL10 (oxysterol binding protein like 10)
- NFKB1 (nuclear factor kappa B subunit 1)
- PFAS (phosphoribosylformylglycinamidine synthase)
- CCDC7 (coiled-coil domain containing 7)
- HMGN1 (high mobility group nucleosome binding domain 1)
- SERF2 (small EDRK-rich factor 2)
- KCNH1 (potassium voltage-gated channel subfamily H member 1)

Lower abundance (99):
- ATP6V1F (ATPase H+ transporting V1 subunit F)
- COG1 (component of oligomeric golgi complex 1)
- MAFK (MAF bZIP transcription factor K)
- HSP90B1 (heat shock protein 90 beta family member 1)
- MYO7A (myosin VIIA)
- MIA2 (MIA SH3 domain ER export factor 2)
- MARCKS (myristoylated alanine rich protein kinase C substrate)
- RRBP1 (ribosome binding protein 1)
- PRKCSH (PRKCSH beta subunit of glucosidase II)
- CYB5A (cytochrome b5 type A)
- PLBD1 (phospholipase B domain containing 1)
- TARBP2 (TARBP2 subunit of RISC loading complex)
- ANK2 (ankyrin 2)
- EMC1 (ER membrane protein complex subunit 1)
- CTSB (cathepsin B)
- MLST8 (MTOR associated protein MLST8)
- TBL2 (transducin beta like 2)
- SCO2 (synthesis of cytochrome C oxidase 2)
- MCEE (methylmalonyl-CoA epimerase)
- TMEM43 (transmembrane protein 43)
- P4HB (prolyl 4-hydroxylase subunit beta)
- LRPAP1 (LDL receptor related protein associated protein 1)
- TSC2 (TSC complex subunit 2)
- PTMS (parathymosin)
- ANKMY2 (ankyrin repeat and MYND domain containing 2)
- TBC1D9B (TBC1 domain family member 9B)
- MRPS30 (mitochondrial ribosomal protein S30)
- LCP2 (lymphocyte cytosolic protein 2)
- ERLEC1 (endoplasmic reticulum lectin 1)
- RAB1A (RAB1A, member RAS oncogene family)
- MMGT1 (membrane magnesium transporter 1)
- APMAP (adipocyte plasma membrane associated protein)
- ARID1B (AT-rich interaction domain 1B)
- CCDC134 (coiled-coil domain containing 134)
- BCAP31 (B cell receptor associated protein 31)
- ITGB1 (integrin subunit beta 1)
- PALMD (palmdelphin)
- RDH11 (retinol dehydrogenase 11)
- DLG1 (discs large MAGUK scaffold protein 1)
- GUF1 (GTP binding elongation factor GUF1)
- KRT33B (keratin 33B)
- POLR3F (RNA polymerase III subunit F)
- EMD (emerin)
- CISD2 (CDGSH iron sulfur domain 2)
- BCL2L1 (BCL2 like 1)
- HSDL1 (hydroxysteroid dehydrogenase like 1)
- KMT2A (lysine methyltransferase 2A)
- POR (cytochrome p450 oxidoreductase)
- TAMM41 (TAM41 mitochondrial translocator assembly and maintenance homolog)
- COLGALT1 (collagen beta(1-O)galactosyltransferase 1)
- FKBP2 (FKBP prolyl isomerase 2)
- GOLT1B (golgi transport 1B)
- GLG1 (golgi glycoprotein 1)
- NUCB1 (nucleobindin 1)
- ARMCX4 (armadillo repeat containing X-linked 4)
- FLNC (filamin C)
- SLC16A1 (solute carrier family 16 member 1)
- BCS1L (BCS1 ubiquinol-cytochrome c reductase complex chaperone)
- TOR1AIP2 (torsin 1A interacting protein 2)
- PIGT (phosphatidylinositol glycan anchor biosynthesis class T)
- TMED4 (transmembrane p24 trafficking protein 4)
- CYP51A1 (cytochrome P450 family 51 subfamily A member 1)
- MIA3 (MIA SH3 domain ER export factor 3)
- WIPF2 (WAS/WASL interacting protein family member 2)
- ERLIN2 (ER lipid raft associated 2)
- ANXA2 (annexin A2)
- CYCS (cytochrome c, somatic)
- TM7SF3 (transmembrane 7 superfamily member 3)
- UTRN (utrophin)
- H1-1 (H1.1 linker histone, cluster member)
- AUP1 (AUP1 lipid droplet regulating VLDL assembly factor)
- DBT (dihydrolipoamide branched chain transacylase E2)
- BIN1 (bridging integrator 1)
- RPS6KA4 (ribosomal protein S6 kinase A4)
- PEX11B (peroxisomal biogenesis factor 11 beta)
- CNRIP1 (cannabinoid receptor interacting protein 1)
- TOR3A (torsin family 3 member A)
- RTN4 (reticulon 4)
- IKBKG (inhibitor of nuclear factor kappa B kinase regulatory subunit gamma)
- PGRMC1 (progesterone receptor membrane component 1)
- TOLLIP (toll interacting protein)
- MRPL52 (mitochondrial ribosomal protein L52)
- MYDGF (myeloid derived growth factor)
- ZNF609 (zinc finger protein 609)
- ZNF148 (zinc finger protein 148)
- RABAC1 (Rab acceptor 1)
- TRIP11 (thyroid hormone receptor interactor 11)
- DNAJB11 (DnaJ heat shock protein family (Hsp40) member B11)
- GNA11 (G protein subunit alpha 11)
- VTI1B (vesicle transport through interaction with t-SNAREs 1B)
- CTSD (cathepsin D)
- GNS (glucosamine (N-acetyl)-6-sulfatase)
- CXADR (CXADR cell adhesion molecule)
- TJP1 (tight junction protein 1)
- VMA22 (vacuolar ATPase assembly factor VMA22)
- DYNC1LI2 (dynein cytoplasmic 1 light intermediate chain 2)
- SDF4 (stromal cell derived factor 4)
- GFM2 (GTP dependent ribosome recycling factor mitochondrial GFM2)
- TMEM205 (transmembrane protein 205)

Link: https://cellmodelpassports.sanger.ac.uk/passports/SIDM01177
